Organism: Mus musculus (genes given as human orthologs)
Source: Harmonizome dataset JASPAR Predicted Mouse Transcription Factor Targets 2025
Set type: transcription factor
Association: target gene-transcription factor associations predicted using known transcription factor binding site motifs
Measurement: association by computational motif search

Genes (2500):
SYCP3, KRTAP4-5, PRAMEF7, KRTAP4-1, DEFA6, SPIN2B, H2AL3, ZNF34, KRTAP4-3, MSANTD5, LY6S, KRTAP5-2, VN1R5, KRTAP10-11, GZMB, OR2AG2, CDC5L, KRTAP5-11, CCL21, KRTAP29-1, SPOP, MRGPRX1, RNASE3, FAM9B, SERPINA3,
CWC22, KLK1, LOC107987479, SMIM44, DAZAP1, SERPINA1, EIF1AY, ZFPM1, SIRPB1, KCNH8, ZNF429, SULT2A1, MAZ, USF2, CAMK2G, KLK5, CES2, OAS1, RNF26, TMEM151B, PDZD4, UBL5, CORIN, TCL1B, SKIL,
ETF1, PPY, EGFL7, USH1C, DMRTB1, TAF7L, SPRYD7, LRRC3, EPHA8, PRL, ZNRF4, DCAF12L2, AGAP3, NOTUM, SERPINB9, SPCS3, SMIM29, VAPA, RDH16, FRAT1, CCND2, STK39, ATXN7L3, NLGN4Y, TLK1,
PKDCC, SFR1, GSDMA, CLDN34, TBC1D10B, MRPL23, PAM16, TNNI3, NKPD1, PITX1, TAGAP, SLC22A17, MBD6, RTL8C, OR4X2, COL1A1, H6PD, PRSS38, PEX5, TMEM259, BRAT1, ENTREP1, YY1, C2CD4C, SYT12,
SLTM, CPNE5, UBL4A, KBTBD13, OBP2B, NDUFAB1, SPEG, ZNF747, ATXN1L, SPATA25, TRPC1, MCAT, ITPR2, SELENOV, LCAT, DIRAS1, SLC25A37, OR6B3, MAGEA10, SLC38A1, DYNLT1, DOK7, ZNF574, GRIK5, C1QL4,
MYCBP2, SHISA4, PHF2, UBTD1, PTP4A1, DEGS1, ZNFX1, EGLN1, TET2, ANKRD60, DUSP15, KCND1, SYCP2, CCAR1, S1PR4, GAPDH, CES3, MYL11, EIF4G2, ANKRD10, DNMT3B, HNF1A, MST1R, WDR81, ABCG8,
SH2B3, ATP8B3, ASB7, ZNF780A, UBE2S, ADRM1, ZNF233, LMNTD2, NDST2, SLC45A4, PRKCA, ARTN, JKAMP, FOXS1, CARM1, NAT14, UBTD2, PLP2, NUDT16, USP27X, PPP2R5C, KCTD11, SLC5A5, LOC112694756, ALYREF,
HIPK2, TSPO, NPPC, GNPDA1, ZNF845, GALNT15, LHFPL3, B4GALT2, ARFGEF1, CHPT1, LRP12, MINDY4, IL11RA, USP42, OR4C15, PTH1R, SYNGR2, DDHD1, ZFTA, BCL6, FBRS, NECAB2, MPP2, SOWAHC, PDE7A,
ACTC1, H1-10, PITPNA, NT5DC2, STRN3, IGFBP4, DLGAP3, ENTPD4, LGALS12, NALF2, HYCC1, PKN2, FEM1C, SORBS1, ERC2, GLS2, GDF11, MFGE8, CCNI, TLX2, SOCS4, FBN2, HID1, CABP1, KRT33A,
HNRNPD, ERBB4, CDK5R1, DAZAP2, ASDURF, GTF2I, EPHB2, CCDC82, KANK2, PNMA6F, CBFA2T3, MPL, SEC14L2, PCOLCE, NUTF2, EPS8L3, DMPK, TOMM34, EPHA1, JPT1, KRTAP4-12, ARL6IP6, PRPF40A, NIBAN3, PLEC,
KRT6C, UBL4B, ADAT3, RAB9A, DERL1, PHF11, INO80D, SCO2, ITPRIPL1, OR5P2, GPR62, BAIAP3, INSM1, CSHL1, CELA3A, PRDX5, FBXW12, PLIN2, TSTD1, PKMYT1, DOC2B, DUSP9, DGUOK, ARL2, HOXA7,
TEAD3, SNRPD2, TEDDM1, SLC22A15, NPRL2, CCM2, WNK2, ASS1, C1QL1, TCF7L1, GNG10, SEMA6B, RFX7, ASAP3, HRC, NTNG2, FAM131B, OR10G3, PMM1, CYP4F8, GALNT18, VEGFB, ARHGEF1, H4C15, RHOD,
PRKCZ, PRXL2C, FNDC4, SAXO4, ZBTB46, NADK2, NR5A1, TJAP1, SLC6A20, PNKD, ZBTB18, DNAH2, RXRB, COTL1, KPNB1, ZDHHC12, EPS8L2, CALR, SSTR3, PIP4K2C, PRX, LRCOL1, CSTA, WNT2B, LINS1,
RSPH3, ITGA5, NEU2, ATP2A1, BRD7, CDSN, PHF19, RFX4, UBE2W, SLC9A7, GKAP1, SOS1, MNT, LILRB5, ADGRG3, RFLNB, ALPK3, HOXA4, OR2T5, CENPB, NMT2, AIRE, BGLAP, HBA2, AIFM2,
ZIC5, MLXIPL, AGPAT3, HSD3B7, GPR75, GAMT, MFSD6, AMMECR1, LTBR, TAOK2, MARK4, NTN3, ZNF618, SERPINA12, IER5, SQOR, RBM46, SPMIP5, SPRED3, ABCB9, COMTD1, TMEM200B, CLEC4M, KMT2C, HGFAC,
BRD2, LDB2, SCRN1, DNAJC16, MAP2K4, SLC22A5, ETHE1, ZNF575, PHF3, PTPRF, MYEF2, STAU1, PLXNC1, METRN, ATPAF2, KLF3, HOXD13, HECA, NDST1, RPGR, NXPE3, ZMYM2, USO1, ACO1, HIPK3,
ZC3H7A, AGO2, TCEANC2, NR2C1, ZNF367, PRR12, ERVFRD-1, UBE4B, TENT4A, UBE2Q1, WTIP, TP53RK, TOX3, CLIP2, MAML1, CRLF1, INSYN2A, RNF138, ATXN7L2, VAT1, GUCY2D, STS, RAB11FIP3, SSX4B, NRBP2,
H2AB2, CRYBB2, MUC4, CAPZA1, APBA2, CD109, TGFA, CYYR1, NPC1L1, CD209, OR5B3, VWA7, MND1, NINJ1, AGA-DT, ALPP, KRT7, TSPAN15, EIF3D, CYP2A7, GPR153, SLC35G2, EMILIN3, ZNF687, GIPR,
POLR1D, AP2A2, NLRP1, FGF17, KAT7, IFNL2, TTC34, CCKBR, IRGM, SPATA31F1, SELPLG, ASPDH, PPP1R14B, CRB3, DPEP2, MAGEB6, TUBB, HRAS, LRRC56, BTN1A1, AMFR, GDF2, MAPK3, SPIB, CABP7,
WNK4, DPYSL4, PRSS2, KLC1, DELE1, NHEJ1, AZIN2, ADAD1, TCTN1, AQP6, HPN, LARP1, UBAP2L, CDK1, STXBP1, EIF4A3, CYP3A5, COASY, EFR3B, PLCD1, ZNF704, PRPH2, CYP21A2, ABT1, STIM1,
SLC25A34, XYLT2, LY75-CD302, RPP25L, NFYA, OARD1, COX20, FITM1, LOXL1, GRK3, PITPNM1, TUBG1, RETREG3, GNA11, COX5B, BUB1B-PAK6, MEX3C, ISM2, TPPP2, FOXM1, RHNO1, IRF6, ARMCX5-GPRASP2, OR10AD1, NSUN2,
INSR, CFAP46, FEZ2, KIF21B, FZD9, HS3ST3A1, TSSK6, DRD2, PI16, AADACL4, FNIP2, ESRRA, L3HYPDH, APBA1, ABHD17C, OR2Y1, CNRIP1, EDEM1, PARVB, TPPP, KRTAP3-3, SMAD4, FMNL2, PCDHA4, RINL,
EPOR, ARID3B, PDE2A, VEZF1, SAXO1, SFTPB, B4GALT1, STXBP6, SNRNP40, RBP4, MAP2K5, CLDN9, SNED1, SMIM38, ACBD6, SOAT2, MZB1, TRAPPC12, UGGT2, TULP1, TRIM3, PYDC1, ADO, UCK1, NOVA1,
SERTAD4, SLAIN2, WNT7B, SIX5, CPNE2, TRAM2, ECHDC3, KRTCAP3, LMTK1, SPHK2, KCNQ3, TLX3, LRP6, NEUROG1, CD22, FLYWCH2, CADM3, ESYT2, ACP4, SCX, PLXNB2, PANK3, KCNQ2, WNT4, VARS2,
SEPTIN8, TRIM9, SEPSECS, PPM1M, DPEP3, RPS7, TGIF1, PPP1R15B, PPM1G, NLGN2, FPR2, GPR75-ASB3, CACNA1S, SEPTIN10, SLC39A7, CLASRP, ARMC3, UBE2R2, CAMTA2, WNT3A, GRID1, CTDNEP1, OTUD7B, LRP5, SACK1F,
SCAF1, MTFR1L, CDK5R2, ZNF280C, MCF2, KCNH3, SGPP2, PDXDC1, MPV17L, PLCL2, IFNGR2, COPS3, NDUFA13, RRP9, GSTM1, NRN1, SPACA4, PTGIR, ZNF423, FSCN2, INAVA, PRDM16, LDHD, PLXNA4, CEP85L,
SEZ6L2, DUSP13B, APEH, NOXO1, RPS6KB2, CDC42EP1, FZD2, MTA2, PTPRA, MIIP, SMARCA5, PPRC1, ADAMTS7, MANEAL, CHD6, PLEKHA2, GYG1, STK24, FZD10, ANGPT4, HAMP, VAV1, GREB1L, ATL2, SERPINB1,
ZNF706, DMRTA2, SPACA6, AQP12B, BBIP1, CEP131, CIB2, SHANK3, S100PBP, YARS1, BOLL, MFAP4, DAZL, PLXNA3, GSTP1, TKFC, GDNF, DNPEP, OTUD7A, CDX1, JUND, CACUL1, SMURF1, SIAH2, LEMD2,
E2F8, DNER, PLEKHM1, PIGV, KCNB1, CEBPB, OR2AK2, CDK2AP1, ZNF512B, LRIG1, IRX5, HECTD2, ATP1A4, UNC5B, N4BP2, AGTRAP, FIGNL2, AGRN, FAM221A, ST8SIA2, HRH3, ISG20L2, FOXP4, RIMS2, FGF8,
MVB12B, TRIM71, DEXI, ZBED4, DNAJC5, B3GNT3, AFG1L, ATP1B2, ZDHHC3, EXOSC7, C1D, COL18A1, SIK2, OXCT2, PLIN4, RNF113A, ALOX5, ZYG11A, TGFBR1, NGLY1, VARS1, RBM15, GGN, CYP24A1, FBXL17,
MTPN, NXN, MYO3A, WWC1, ZNF385A, RNASE12, ERLN, COL11A2, CENPN, SBNO1, SELENOO, UCP2, DDX59-AS1, POU2F1, ING3, ECD, FAM149B1, ETV1, AJAP1, RBMXL1, NKRF, POPDC1, SPAST, ACAD10, KCNH2,
TAF9, FLVCR2, PBLD, SLIT3, SEMA5A, RIMS1, KSR1, SETD7, RHPN1, ZBTB4, ARHGEF17, DLGAP4, MARCHF9, GAL3ST1, ZNF358, YBX2, RC3H2, GNL3, PBRM1, JAK2, DACT1, UBE2QL1, TCF3, TREM1, PTPN11,
ZAR1, BRF1, RGMB, IGF2BP3, ZMYND11, RARRES1, INAFM1, STIP1, ENOPH1, CERS1, NKX2-2, KDM7A, TJP2, OR7A17, ENHO, KLF4, NLRC5, NUP210, B4GALT5, CDK13, CSF3R, PPL, FOXO6, TBX4, NTN5,
MMRN2, MEGF6, PSORS1C2, KISS1, SLC48A1, RRN3, WFIKKN1, SPOCK2, TRIM43B, INF2, SLC31A2, PRCD, RCOR2, AGER, IP6K3, ZGLP1, MYOZ2, SYTL4, SLC12A3, SUPT4H1, GRAP2, ZNF469, RBMY1D, PWWP3A, SPDEF,
KCNE5, FZD5, TIMP2, OR4D1, NLRP9, BSND, CIBAR2, MAGOHB, RNASE13, PPP1R27, MC1R, C1R, USP28, RNF208, FOXK2, HBEGF, FOXN1, LAMA5, ANO8, ADNP, MAP4K5, CDIN1, MAGED2, KXD1, LCOR,
PABIR2, LAMA4, KATNBL1, DDIT3, MISP, SEC22A, HMG20B, DMRT3, PLIN5, DTX3, PCDH10, AK1, CTNS, CFAP100, FERMT1, PARP12, M1AP, DRC11, CSNK2B, TDRP, PARP3, RASAL3, STK32A, CREG2, IZUMO4,
CTSZ, LRRC55, ABHD8, SDHAF2, ALOX15, ELF3, LMX1A, SERTM1, SEMG2, EPB41, SEMA7A, CORO1A, SHF, ZNF518A, MLLT11, SLC6A11, IRX6, ERRFI1, AHNAK, ZNF628, CHEK2, SLC4A9, FBF1, TCTA, RIPK3,
SYT3, NPPA, BDKRB2, KEAP1, TXN2, CEBPD, NSMF, CRB2, GDF10, LRRC58, AK4, TPSB2, ABRA, MCRIP2, BCL3, AMDHD2, PDLIM7, CHRNA3, TNFSF13, SALL3, ZKSCAN2, TBXT, TMEM256, FSCN1, LRRK1,
TUBB4A, TIPE3, DPYSL5, LHCGR, ULK3, PITX3, IDH2, LGALS1, SHFL, CACNA1G, TMEM219, THAP3, GAL3ST3, MUCL3, CIMAP1D, GBX1, FAM53A, CPT2, SLC45A1, CPSF4L, KIAA0319L, CD59, SLC27A3, ABCB4, RPS6KA4,
TPBGL, TENT5B, SPNS1, JHY, ZFAND1, ZIC4, ACOT7, MRPS34, ACOT1, KLF13, TBC1D16, CCDC40, NDUFAF3, CARMIL1, SACK1E, KLC3, DPYD, CRTAP, CSF2RA, EHBP1L1, PLD6, NASP, SOST, MMD, LRRC4B,
GJB6, PLIN3, RIPK2, BHLHA9, PARD3B, L2HGDH, BCDIN3D, FBXO11, SLC10A3, UST, ATP6V1B1, SAR1A, GTF2H3, EIF2B1, USP9X, DOCK5, ECSCR, SDR42E2, ENO2, PHIP, MLLT1, FHOD1, NFXL1, ISCA1, PHYHD1,
SPPL2C, SUCLA2, ITGA4, OLFM2, ODF1, TAS2R14, DNAH17, MACO1, RASGEF1C, CES1, YKT6, KISS1R, EDN2, KCNAB2, SH3PXD2B, ZYG11B, ZCCHC17, RIDA, LYSMD4, FUT7, PEX13, PUS10, SERPINI1, RNF7, FRG2C,
TRIM6-TRIM34, COG3, IFITM5, OR14A2, PPP1R3F, NANOS2, RCOR1, KRT5, BHMT, RAB39A, SYNGR3, GFY, FFAR1, LY6L, UBE2N, DENND4B, MBOAT7, CYTH4, COL6A2, WDR38, AIG1, ASCC2, DIDO1, TEKTIP1, SMAD7,
PDCD1, NFATC1, BCL7C, TMED7, FGF5, CARD9, MTMR3, ANXA6, ANG, SH3YL1, WNT5B, MYO7A, VPS13D, NEURL2, FRMD5, RBM18, BCS1L, SUMO2, WAS, AKNA, MYO1B, ORAI3, SVEP1, TM6SF2, HOOK2,
PRNP, POMT2, CLN3, UFM1, OTUD6A, TNFSF12, ZP4, UCMA, NT5DC3, MEMO1, USP46, SPAAR, MESD, VTA1, TXNDC16, TMEM82, PTPRN2, PPP3CA, ATMIN, SLC24A3, PPP1R12C, AFG3L2, SRP14, TMEM132A, SAMM50,
KLHL29, ZNF579, MTCL2, IGSF3, REXO2, RAB7A, TPGS1, RASL11B, NUBP2, PTPN14, FASN, CREB3L1, LAMC3, ASPRV1, FAM3B, WDFY3, VIL1, PKNOX1, PTCH1, ZPR1, RMC1, MPDU1, FGF19, COA3, OR2A14,
SLC25A1, TRABD, FUNDC1, TIMCC, CNTD1, ZNF892, USP25, ACADL, GPX4, INTS7, DTL, PTPRT, SOX7, ZSCAN25, TANK, KRT80, JSRP1, NFKBIA, DLX4, AAK1, PLBD2, CNNM1, BRD4, GGNBP2, SRRT,
CCDC85C, MAP3K10, AHRR, SERPING1, B3GALT1, TARDBP, UBQLN3, TADA1, MLYCD, SSR1, MAPK1IP1L, LRRC10B, CCNA1, ACTG1, CS, JADE2, IRAK1, TAF1D, CA9, DHRS11, ZDHHC22, UPK3B, GRIFIN, VAMP3, STX1B,
SARM1, ZFR2, SLC25A4, RLIM, KLF6, DOCK6, SAP25, FLRT1, CCL27, PEDS1, FOXL3, APRT, EXOC3L2, ADRA1D, TMEM52, NOTCH1, KRT8, AGO4, PPM1F, ZHX1, PROM2, HLA-DMB, AHCY, SCD, TTYH3,
PRKD1, GFER, TRUB1, RSPO1, REG1A, LARGE1, PACS1, TRIM24, SEC23A, KRT85, RAP1B, NDUFS4, UNC13A, CCDC9B, CHERP, VSTM2L, KIF20B, YPEL5, LRCH1, TEX264, SLC19A1, PCSK5, FLVCR1, NRG2, ELFN2,
LRFN2, TSPO2, TCF7, KIF19, RNFT1, PTGER1, MXRA8, RRBP1, UBE2O, CPEB2, ABCC1, BATF2, KPNA4, MATK, TREM2, XPNPEP3, ST13, AGGF1, MAP3K21, OSBP, DBF4, SLC25A40, CRISPLD2, TMEM221, UHMK1,
LARP6, BCLAF1, HS3ST4, FNDC3B, ADAMTS1, ZNF691, SEPTIN7, WNT1, SEC14L5, XPO7, CACNA1H, CREBBP, POTEA, SH3PXD2A, TINAGL1, CDK6, SMURF2, PACS2, LTBP4, ASMT, BACC1, MAP3K1, NKD1, VPS37C, SLC6A1,
N4BP1, KCTD10, UBE3B, ROCK1, PHC2, SNX20, IFNA7, HDAC1, RNF216, MLPH, BMPR1A, XPO6, CNBD2, DIABLO, NFATC3, FZD7, AK3, RPRM, AGAP1, CIZ1, EIF5A2, PDP2, MRPL33, BMF, FANCA,
MAGEB2, FOXP1, CD276, AMPD2, GSPT2, WWP2, METTL25B, VIPR1, MARVELD3, NOTCH3, MNX1, YAP1, RNF227, ANKRD24, FAM135A, ROCK2, CLSTN3, KANSL1L, BHLHE40, CLYBL, FBXW7, CERS6, ARHGAP22, CENPW, TUBB6,
PRKD3, MTCL1, UPF3A, ZBTB7B, ENAH, ACER2, PPP2R5D, NPTX1, ACLY, ATP2C2, SLC60A2, CCDC71, GP1BB, SH3BGRL3, SPACA1, MICALL1, SAMD5, ZDHHC9, TXNL4B, DHX38, PEMT, RHPN2, RALGDS, SPAG9, MMACHC,
DUSP5, WDHD1, CSMD1, CHKA, SLC26A8, MRRF, SRXN1, RBP7, MRPS30, PURG, MALL, ATF5, CKAP2, AKR1B10, ZBTB1, ATP8A1, ARID2, OSBPL2, SMOC2, ZSWIM4, UNC13D, LIF, MAG, EEF1D, CPA4,
ZBTB43, THBD, SFT2D2, HSPE1, TECPR1, RARG, OCSTAMP, NSD1, GTF2A1, DHX9, BCL11B, GSG1L, MAP4K2, NKX2-8, ANKRD27, POFUT1, PLAGL2, WAPL, FGF13, EHMT2, SYT7, AMMECR1L, DHX34, GALNT12, DRAP1,
CDH4, LASP1, FAM186B, CYP1B1, KLHL15, RNF139, REM1, EIF3G, TCN2, E2F7, MX1, PREX1, NANOS3, FCHO2, CDKN2AIP, HSD17B8, BMP7, NDUFA1, HSD3B1, RECK, SLC15A1, CPPED1, BTBD7, PTPMT1, ERFE,
RIMS4, KHDRBS1, ARFGEF3, KLHDC7A, GPAT4, TMEM178A, TMEM107, CYBC1, KL, FBXO10, LCA5L, TTC9B, TPI1, RAB5C, TRIM8, SLC6A8, NUS1, HOXB5, PLEKHG1, ADAM9, TM2D2, PGAP1, NEXN, KDELR3, PROB1,
PROSER2, MLEC, NCCRP1, BID, KRTAP11-1, ANKZF1, ATG9A, C1S, TSPAN14, PYROXD2, MRPL37, FOXRED2, XKR6, ENO1, CHCHD10, SPEM1, PRKCD, TJP3, GPR152, HELT, SMARCD3, DUSP11, RHBDL3, NPLOC4, FUCA2,
CMAS, DNAJC21, RUSF1, UBQLN1, CDH2, EFNB2, CDKN1C, NKX2-4, CD207, VSIG2, SLC16A12, SPIRE1, PIK3C2A, CTU2, STT3B, COPS7B, PKDREJ, ZNRF3, TRIO, SDK2, CELSR1, CLDN15, ZNF516, TAF4, KCNC4,
RNF217, GUCD1, GALNT3, TAF5L, URB2, TXNDC5, FAM199X, ZFX, KCNG3, POLR3H, CDC42, MORC4, AKT1, TTC17, ERP44, APH1B, MAFA, TASOR, ATP2B4, UNC5D, IPO11, TEX261, GTF3A, OSBPL10, SLC23A1,
HACD1, TMEM135, FZD4, FIZ1, VPS54, ASF1A, CDYL2, CAMTA1, NKX6-1, TMSB4Y, SS18, UNC119B, UVRAG, PPP2R5E, RRAS2, SPINK9, RPL38, PSIP1, YAF2, TANC2, EMSY, HDGFL3, MPC2, DCAF6, MMS19,
LONRF1, MCU, USP47, MLLT6, CALM2, BMPER, GPBP1, NLRX1, CDC42BPB, RGS9BP, MAP3K5, INO80, C6orf89, EFNA5, CRYBG1, GPS2, CCDC69, MFNG, MAFB, CTBP1, NCOR2, FBXO28, HLA-DMA, NAA40, SUPT20HL2,
ANKRD2, SLC2A13, ARHGEF11, EPN2, CCDC88C, KLF2, INS, GPC4, NPC1, KCP, KLHL10, FBXL13, ARMC10, GMPPB, SMG5, TMEM208, PNMA3, CDK16, EBI3, FAM241A, SCP2D1, NXNL1, CPNE6, DENND2C, NAA10,
ARHGAP4, ABCB6, LIMS3, P2RX6, PRICKLE2, LOXHD1, PRR19, DDX42, RHOXF1, KMT5C, CTAG1B, LCN9, RIMBP2, GPRASP2, MYBPC2, HAPLN2, NISCH, SPESP1, TGM4, PLA2G12B, CPE, CHDH, NELFCD, CRIP2, CRTC1,
BIN1, GMNN, LHX6, SGSH, SLC26A11, PDPN, PRR3, GSK3A, AQP3, TSPAN32, CEMIP, NCKAP5L, TEKT5, PLEKHO2, MINDY3, FGFR3, PLA2G4B, CLEC4C, SDR16C5, TEX2, ECM1, CCDC185, PPP4R3A, SHPK, HOXA2,
CDHR4, SPMIP7, R3HDML, RHOF, CTDP1, MYADML2, MEN1, NAXD, UFD1, NRIP1, COLEC11, CATSPERG, HSPG2, LZTS1, COPG2, MAPK8IP1, DGKZ, SIRT6, ESCO1, TRIM54, JAG2, TYROBP, CD27, SLC7A14, RAP1GAP2,
MPZ, CC2D2B, UBLCP1, PXDN, UPK2, SYNRG, PCYT2, BTBD19, SLC9A5, SPON2, DUSP2, NDUFB6, ELMO3, CNIH1, ZNF395, FABP5, ST6GALNAC6, REPS1, GTPBP2, RFLNA, KRT78, FAH, GATD3, TNPO2, SLC52A1,
FBXL6, SH2B2, UNC5A, QRICH2, FBXO5, DDAH2, HOXA1, CMTM7, RAB27A, PAPLN, CLCNKA, OR5H15, TTI1, RPRD1B, RHOA, CCL28, THEM4, PRCC, SPATC1L, HTRA3, SORCS1, FBXL16, OR14C36, SLK, RPL26,
BTC, IREB2, MFSD6L, PLTP, EEIG2, OLFML3, LOX, GRAMD4, NPL, TINF2, TMPRSS3, SNCB, DPYSL3, EWSR1, KCNK4, INPP5A, TTLL11, TSPYL2, GDF15, KCNMB3, CKAP2L, CALHM2, ELF5, RANGRF, UBE2I,
LMNA, MCMBP, EMP2, DUSP12, RFC5, INTS1, PHF7, MAGI1, ARF1, LIN28A, HFE, CCDC174, TACR1, TUBB2B, MRPS25, ICAM1, NRK, TGOLN2, LRTM2, OPN4, PPOX, PAGR1, MEX3B, IKBKE, SLC27A1,
GALNS, IDH3A, FBXO3, PCSK6, SELENOW, EMID1, UBR1, TCP10L, DOCK11, CIROP, GNB5, MRPL41, MIS12, CACNA2D4, STPG3, TRIM42, DENND3, TRMU, AHSG, TNNI2, SHROOM1, TRAF3IP2, ADRB1, ITCH, EBF4,
FHAD1, RAD50, LMAN1L, ADORA2B, RHOBTB3, OMP, CLEC2L, TBX2, PLCG1, SLC18A1, ATP6V1B2, ENTPD2, GTPBP3, ZAP70, PDRG1, PNISR, PLXNA1, UBAP2, BHLHE41, KLHL26, ZNF507, PLSCR1, L1CAM, SRPX, MUC5AC,
GNGT2, SGF29, FHIP2B, HELZ, HEY1, GPIHBP1, PLA2G6, NCAM2, TDRD7, POLI, EFNA2, USP51, NFX1, TRIM11, CHST2, TCP11, NFU1, LLGL2, KIF2B, AP1G2, PEG3, KCNE3, MINPP1, SENP3, STAB1,
ARID3A, CNTNAP1, SLC12A5, PGPEP1, RAB6B, SV2C, STAC2, PLCXD3, PTPN7, SMIM1, FASTK, RAB3D, NRIP3, CLIC3, TMF1, MYO10, GPR27, LRRC32, RORA, EARS2, SLC25A13, GJD3, CLBA1, MAN2A2, PUS7,
OGFOD1, ACTR8, GATA5, OAZ1, CELSR3, ADORA2A, DMAC2L, INHBC, TMC6, TMC8, CNOT8, KCNJ8, AXL, IL19, NR2F1, RPL18A, STK11IP, DPY19L1, MUC3B, GORASP1, TTC21A, RFK, FAM180A, HIPK4, IGF2BP2,
ARMCX6, LRRC8D, GADD45A, FA2H, STX16, CRLF2, PRMT6, SLC38A12, STBD1, OR52K2, MPPE1, LMBR1, OTUD3, DNAH7, LDLRAD3, AGBL4, CCDC85B, ARFGAP2, UBE2Z, ZBTB25, BAMBI, P3H4, STARD3, SLC6A12, ADGRG5,
MARCHF3, DUSP8, TTC3, LCLAT1, MRPL52, CD300C, GPR31, LGI2, TAF10, KLK14, HPD, LRFN1, SFTPA2, CXCR1, KDM1A, ELP4, IMMP1L, IGF2R, BBLN, DTD1, SLC24A4, TPRG1L, POGZ, LIMK1, DDX19A,
LMAN1, MYLK2, KDELR1, EBAG9, RALB, GAS2L1, CRLS1, SLC39A5, TXNDC12, MRPL14, NAA25, PRR33, RHOU, LRRC26, TBC1D4, EEF1E1, LRRC8C-DT, NFASC, SPRY4, TTLL13, SERINC5, UBIAD1, FOXE1, NFAT5, MYL1,
GSC, TGFB1I1, TMA16, AOC1, PUM1, FMN2, ADNP2, L1TD1, THOP1, DCAF12, TSPYL5, HELLS, MFSD12, LBX2, SCARA3, DBNDD1, TICAM1, FUS, TOGARAM1, KLK9, COXFA4, OR2V1, PLA1A, TMEM268, AKIRIN1,
SLC12A8, TMEM63B, TMEM38A, SLC6A16, ABCG4, TMEM229B, CCDC13, SPEF1, CDC25B, FERMT3, PACRGL, ZNF804B, ELAVL1, FAM163B, ACAP1, NCDN, FMNL1, PCK2, CAMK2A, YES1, TTC7B, VSIG10L, MYO18B, RPL6, ZBED6,
ZC3H11C, KLHL13, NIFK, TMEM72, CACNG4, NECTIN3, PRND, RAPSN, GSTT4, LIX1L, LHX5, FRRS1, ZNHIT3, DND1, TAS1R3, ZNF598, LATS2, SQLE, SMIM40, MECP2, AAMP, FAM181B, MEAK7, ITPK1, SNX25,
LYL1, SYT10, KCNK16, OTULIN, MARCHF8, PGAM2, LIAS, MIURF, BAG2, TOMM22, CDH26, ARL6IP1, KLHDC9, LAX1, EHMT1, TRPV2, TSBP1, ODR4, USP18, RPA3, UMAD1, FAM193B, NLRP3, RAP1A, OLIG1,
TUSC1, LRRC4, CHTOP, ALDH1A3, KIAA0040, PPFIA4, ZNF688, SH3RF2, RNF225, DNM3, ALG12, UBE2D1, HTATSF1, PSAPL1, ZFP62, VTI1B, BCAN, VPREB1, RASSF3, ARHGAP42, OBSCN, GLDC, TP73, CXCR3, CRHR1,
FAM217A, RNF10, SLC35C1, SLC13A3, HOXB8, NECTIN2, TWF2, RPS21, TIAM2, SOCS1, HAPSTR1, CLU, ARHGEF39, PLEKHG5, PABPC1L, ACAA1, NCF4, TGFB1, COL16A1, MRPL30, STRIP1, ACE, OTOP2, STX4, QTMAN,
SLURP1, ZNF250, EHD1, CCL23, TNF, BMAL1, KCTD17, FMR1, UCP1, FOXC2, PDE6B, TNIP1, KASH5, STK38, DRC5, GNL2, P4HA3, TLE3, MSRA, KCNK6, CXCL3, BTBD18, FXYD2, H2BC13, OSBPL7,
ZBTB41, ETNK2, IRX1, PRELID3B, PLPPR2, ANTXR1, CRACR2B, CNKSR1, ZNHIT6, GREB1, BPNT1, GTF2H2C, SPC25, PRKG2, RFXAP, TBC1D23, TREML2, HTR1B, PMPCB, PEAR1, CKS1B, TWIST1, PRDM5, ALDH1A2, EPHX3,
WRAP53, SURF1, NUP50, PAFAH1B3, HAND1, RNF167, SLC25A11, PTAFR, MESP1, TSSK4, KDM6A, TOMM20, FGF21, TEFM, RHBDF1, TMEM106A, CD248, RARS2, ORC3, DCUN1D3, TMEM139, PHYHIPL, PTGES, KIAA0930, PRSS21,
ACSF2, MTSS1, THUMPD2, TP53TG5, CRAT, NLRP4, GAPDHS, ROM1, NR1D2, HIPK1, CLDN23, PELP1, EFNA1, SATB1, TTF2, TMUB1, ABCC8, NFE2L2, IL7, KCNH6, OGG1, CTNNA1, ACP3, CLASP2, TRMT61A,
MSX1, TCEAL9, SLC16A3, IL22, DLL4, CSRP2, FATE1, MDC1, VAMP2, KRTAP1-4, CATSPERE, KIF13A, IL15, ZDHHC5, PNPLA3, ADAMTSL4, SERPINA9, BET1L, ATAD2, NXPH4, ECEL1, AXIN2, ADCY1, ATP5IF1, SYNE1,
TREH, HACD3, NR4A2, NIM1K, NAT9, PHF10, CCDC157, XXYLT1, LTV1, UPRT, USH2A, ZNF768, TBC1D22A, VGLL4, ANO9, KIF1C, XK, TRERF1, CBX7, ANKRD12, RDH10, PPP3CB, BSN, GLCE, CNOT10,
TCF15, FXYD7, REPIN1, SOX8, FBXL20, C2CD5, SMOC1, PPM1A, MMP21, VDAC2, AGPS, VPS37A, NDUFB8, ALLC, E2F3, E2F1, MAPKBP1, FKBP2, MYF6, PRKDC, TLE5, SEL1L3, CTSB, RRAD, ALDH3B1,
RCE1, GPR19, ANKRD11, KAZN, GABRQ, CXCR2, TBL1X, FBLN2, SYNCRIP, EYA2, DRAXIN, CEBPG, CPSF7, PMEPA1, OR5AN1, NANOS1, BEND3, L3MBTL4, SPTB, L3MBTL2, CST3, SLC34A1, CFAP54, MOSMO, CNDP1,
OBSL1, FNDC9, SNRPA1, PM20D1, RIOX2, KCMF1, CLIP1, PDZD2, LNPEP, BBC3, TMEM150A, ACVR1, UPP2, RCN1, MMP1, P3H2, STON1, EDEM2, NSG1, HOXA13, UAP1, BGN, CACNG7, GPR173, GPANK1,
GPX1, CDV3, INSL3, FBLL1, ACTMAP, CIMIP2B, SYDE2, MSGN1, NACAD, MXD4, DNAAF3, TLNRD1, XPO1, MMP23B, FAM117A, CRELD2, MRPL12, ATP8B2, SIGLEC1, ETV4, CHD3, EIF4E2, UPF1, TOP1MT, BNIP3,
SKA3, MRPL57, AZIN1, MOGAT3, ILDR2, HMX1, COMMD6, MYL2, UBL3, TRIM62, MAFG, ANAPC13, TMEM176B, SAMD8, PRDM4, KIF21A, BORCS5, SNX18, SNIP1, SLC25A12, RAB11FIP2, ING1, SFT2D1, TPM2, ATG4D,
CYP20A1, FAM246A, TANGO2, CCNE1, GAS6, GPS1, FSD1, ITGA11, GADD45B, SEMA4C, ARHGAP33, PPFIA3, CYP46A1, ADGRL4, AGPAT1, LURAP1, SMOX, MYO1H, ZC3H13, FAIM, REST, GASK1A, ARID1A, FSTL3, SOX12,
ADCK5, TBL2, ARHGAP8, RASGRP2, PEBP1, RAD21, NRG3, OSBP2, ATG9B, NME4, FAM229A, CYP26A1, PAF1, MAPKAPK5, AVEN, TSPAN9, SERPINB6, NHSL1, RETREG2, REV1, TRAP1, LCORL, LGI4, SYT6, TBX20,
SUZ12, STX3, SBDS, PABPC1L2B, KPNA6, ZNF784, DDB1, BEX3, FSIP1, TMEM50B, N4BP3, RGS12, TARS1, PALM3, TNK2, PSD2, NRAS, FKBP3, WDR45, SLC61A1, UCHL3, BEND4, AGO1, PCGF2, G6PC3

Gene list: Plagl1
pleiomorphic adenoma gene-like 1. This gene encodes a C2H2 zinc finger protein with transactivation and DNA-binding activities. It has been shown to have anti-proliferative properties, and thus thought to function as a tumor suppressor. In addition, overexpression of this gene during fetal development is believed to underlie the rare disorder, transient neonatal diabetes mellitus (TNDM). This gene is imprinted, with preferential expression of the paternal allele in many tissues, however, biallelic expression has been noted in peripheral blood leucocytes. A recent study reports that tissue-specific imprinting results from variable utilization of monoallelic and biallelic promoters. Many transcript variants differing in the 5' UTR and encoding two different isoforms, have been found for this gene. [provided by RefSeq, Oct 2010] (NCBI Entrez Gene Database, 5325)
Link: https://ncbi.nlm.nih.gov/gene/22634
